GO term: serine C-palmitoyltransferase activity
Species: Xenopus tropicalis
Database: Gene Ontology annotations
Description: Catalysis of the reaction: L-serine + H+ + palmitoyl-CoA = 3-dehydrosphinganine + CO2 + CoA.
Identifier: GO:0004758
Parent terms: is a C-palmitoyltransferase activity
Aspect: molecular function
Evidence codes: IBA biological aspect of ancestor; IEA electronic annotation; ISS sequence or structural similarity

Genes annotated directly (5):
- sptlc1 (serine palmitoyltransferase, long chain base subunit 1): enables, IEA; IBA
- sptlc2 (serine palmitoyltransferase, long chain base subunit 2): enables, IEA; IBA
- sptlc3 (serine palmitoyltransferase, long chain base subunit 3): enables, IEA; IBA
- sptssa (serine palmitoyltransferase small subunit A): enables, ISS | contributes to, IBA
- sptssb (serine palmitoyltransferase small subunit B): contributes to, ISS; IBA
